# PET complex

Organism: Danio rerio
Source: Gene Ontology annotations
Aspect: cellular component
Evidence codes: IBA biological aspect of ancestor; ISS sequence or structural similarity

A protein complex that is composed of at least EXD1, TDRD12 and some PIWI protein. The complex is required for MILI slicing-triggered biogenesis and loading of MIWI2 piRNAs.

Genes annotated directly (2):
- exd1 (exonuclease 3'-5' domain containing 1): part of, ISS; IBA
- piwil2 (piwi-like RNA-mediated gene silencing 2): part of, ISS

Identifier: GO:1990923
Parent terms: is a protein-containing complex
